SLC22A1 (Homo sapiens): relations recorded in curated interaction databases

SLC22A1 interacts with ALDOA (BioGRID) [PMID 31318583]; CAPN1 (BioGRID) [PMID 31318583]; CCL2 (BioGRID) [PMID 31318583]; CD63 (BioGRID) [PMID 31318583]; CD9 (BioGRID) [PMID 31318583]; CERS2 (IntAct/BioGRID/HPRD) [PMID 11543633, 21988832]; CHST12 (BioGRID) [PMID 31318583]; CLPTM1 (BioGRID) [PMID 31318583]; CYSTM1 (BioGRID) [PMID 31318583]; FIS1 (BioGRID) [PMID 31318583]; FXYD2 (BioGRID) [PMID 31318583]; GHITM (BioGRID) [PMID 31318583]; KRTCAP2 (BioGRID) [PMID 31318583]; LAPTM4A (BioGRID) [PMID 31318583]; LAPTM4B (BioGRID) [PMID 31318583]; MUC1 (BioGRID) [PMID 31318583]; PDZK1IP1 (BioGRID) [PMID 31318583]; POU2AF1 (HPRD) [PMID 11136971]; SERP1 (BioGRID) [PMID 31318583]; SLC25A11 (BioGRID) [PMID 31318583]; SMIM24 (BioGRID) [PMID 31318583]; SMIM3 (IntAct/BioGRID) [PMID 32296183]; SPP1 (BioGRID) [PMID 31318583]; TMBIM4 (BioGRID) [PMID 31318583]; TMEM147 (BioGRID) [PMID 31318583].
SLC22A1 interacts with TMEM179B (BioGRID) [PMID 31318583]; VAPB (BioGRID) [PMID 31318583].